ZNF589 (zinc finger protein 589)
Homo sapiens, ChEA3 tissue library, colon

Content: genes co-expressed with the factor in samples of this tissue

Co-expressed genes (300):
PARP6, USP49, GARNL3, C3orf62, DDHD1, S100PBP, SLC13A4, ARSG, RPAIN, GSTO2, NIBAN3, TPRG1, MED28, SCART1, CTC-479C5.12, ADAT2, AC074141.3, ZNF738, MAP3K15, CLK3, FBXO22, DZIP3, RBM28, TEX9, CFAP70,
ABRAXAS1, GNB5, ZNF101, ZNF548, YPEL1, FBXO44, AP3B2, SNX22, PIK3C3, RPH3A, TUT4, GFI1B, THOC5, ZNF37BP, ANGEL2, SLC15A2, ZNF333, RP4-800G7.2, KDM2B, RP5-1063M23.3, SHISAL2A, ARHGAP15, FER1L5, CTD-2369P2.10, PHAF1,
ACTR3B, CCT6A3P, CDC20B, ZNF621, DTWD1, ELMOD3, SLC27A1, ZNF117, ZBTB37, ZNF559, ZNF594, ZFP14, CCNYL2, KCNG4, SLC4A5, CAPS2, RP11-124L9.2, CECR2, ZNF670-ZNF695, PMS2CL, PARP15, CEP89, XRCC2, RP11-646I6.3, WDR83,
ANKLE1, GVQW1, KRABD4, FBXO24, FBXO9, ASB18, FAM227A, OLA1P3, TMC2, ACTG1P17, C12orf60, MAN1C1, GOLGA6L9, BCO2, C8orf44, LDHAL6CP, KLRG1, GYG2P1, IFT38, ZNF200, CFAP92, AMN1, NFX1, VENTX, MMS22L,
TRIM65, ALPK1, ZNF121, CICP27, UBAP1L, TMEM91, CYB5R5, AC156455.2, KCNB1, CCDC66, LTO1, NPHP1, DPF2, FNTA, AP4S1, MORC4, ZCCHC8, KCNJ15, DHX57, PIAS2, GTF2IP20, HIF1AN, PDE8B, RPAP2, GLIPR1L2,
TTC34, PAN3, CCDC150, FAM161A, SVOP, TMEM40, RAD51D, LRP2BP, VNN3P, PDE6B, MED17, LASP1NB, TSPAN19, MDS2, KLRD1, TYW5, ZNF519, L3MBTL1, BEND2, DNAH11, CTD-2179L22.1, TRIM41, NARF, ZNF839, TAS2R4,
SHQ1, SLC25A45, CFAP418, E2F5, RPGRIP1L, AC017081.1, AC017081.3, ZSCAN2, CTD-3088G3.8, CTD-2311M21.2, CLEC1B, RP11-749H20.3, CYSLTR1, ZNF674, IMPG2, NRDE2, CEP135, INPP5B, FAM204A, PTCD2, ZNF788P, MACROD2, ZNF365, AL023806.1, MIPOL1,
RP11-453N18.1, ACOXL, EYS, DNAL1, TRAPPC2, LRCH3, MIR9-1HG, RP4-673D20.3, PDCD6IPP2, KAT7, ANKRD18DP, ZNF286B, DDX19A, ZNF566, GOLGA8R, RAD9B, ZNF445, ZNF714, PDZD9, SCAND2P, RP11-586D19.1, ACP7, RP11-455G16.1, CPAMD8, ATP8B3,
CORIN, TRIM73, USP15, TUBGCP4, FRMPD3, AC008072.1, ADAMTS16, TMEM120B, KCNJ14, RRN3P1, ACBD7, CCDC127, PRDM7, ZNF620, GPR83, COL4A3, METTL3, RINL, MED12L, ORC4, PCNX4, CSMD3, ARL17A, PATE4, ZNF37A,
POU5F2, WHAMMP2, ITK, ZNF225, EFCAB6, NLRP12, PPP5D1P, SLC47A1, FAR2P1, PUS7L, ARHGAP22, C2orf92, CCDC39, B3GAT1, BEST1, COA1, CEP78, FAAP24, MEIG1, AC000367.1, THUMPD1, KCNA7, DRC3, POLN, FAM241A,
ZNF169, RNF175, CECR7, CNR2, CA5B, TMEM116, ZGRF1, EFCAB12, ATP5F1AP10, DNAH6, P2RX5-TAX1BP3, ZSCAN30, ODF2L, LIN28A, PRDM15, TCTN1, METTL8, RP11-44F14.1, ANKRD20A19P, RILPL1, SEPTIN7P2, SETD4, ZNF493, ADCY2, THEM4,
NOS2P3, TERF1, MTRF1, CLEC18A, ZNF431, ARHGAP11B, CSPG4P12, FAM228B, CEACAM22P, RAB29, KIAA0825, RP11-809N15.3, SCD5, ORAI2, GOLGA6L4, TRIM13, CAPS, SYT17, ODAD1, TCTN2, SLC2A11, COL28A1, ZNF778, STK33, MCPH1
